Organism: Saccharomyces cerevisiae S288C
Source: Alliance of Genome Resources disease annotations
Evidence codes: IEA electronic annotation

Associated genes (1):
- NOP56 (snoRNP complex protein NOP56): implicated via orthology, IEA based on NOP56 (Hsa)

Disease: spinocerebellar ataxia 36
An autosomal dominant cerebellar ataxia that is characterized by progressive ataxia, dysarthria, hyperreflexia, sensiorineural hearing loss and muscle atrophy, has material basis in mutation in the NOP56 gene.
Identifier: DOID:0050983
Synonyms: SCA36; spinocerebellar ataxia type 36
Parent terms: is a autosomal dominant cerebellar ataxia
